Organism: Homo sapiens
Source: Enrichr library GeDiPNet 2023
Set type: genes associated with a disease
Resource: http://gedipnet.bicnirrh.res.in/

Genes (18):
EIF4EBP1, IGH, PIK3CD, C11orf65, CCND1, ARHGAP29, BIRC3, WNT3, ATM, EIF4E, AK1, GSK3B, WNT10A, SYK, UBR5, CTNNB1, MTOR, NOTCH1

Gene list: Malignant Lymphoma, Lymphocytic, Intermediate Differentiation
